Organism: Homo sapiens
Source: miEAA, miRWalk GO mature

microRNAs (30):
hsa-let-7a-5p, hsa-let-7b-5p, hsa-miR-1-3p, hsa-miR-106b-3p, hsa-miR-124-3p, hsa-miR-142-5p, hsa-miR-144-3p, hsa-miR-153-3p, hsa-miR-181a-5p, hsa-miR-183-5p, hsa-miR-18a-3p, hsa-miR-192-5p, hsa-miR-193b-3p, hsa-miR-21-5p, hsa-miR-210-3p, hsa-miR-215-5p, hsa-miR-221-3p, hsa-miR-24-3p, hsa-miR-26b-5p, hsa-miR-27a-3p, hsa-miR-29b-3p, hsa-miR-30b-5p, hsa-miR-31-5p, hsa-miR-320a-3p, hsa-miR-335-5p,
hsa-miR-421, hsa-miR-590-3p, hsa-miR-663a, hsa-miR-92a-3p, hsa-miR-93-3p

microRNA set: GO0045995 regulation of embryonic development
